pronephros
Mus musculus, Alliance of Genome Resources curated wild-type expression

Identifier: EMAPA:16579
Parent terms: part of genitourinary system
Child terms with annotated genes: nephric duct, pronephric portion (2)
Aspect: anatomical structure

Genes expressed here (6):
- Bmp2 (bone morphogenetic protein 2): (TS14, RNA in situ) PMID:19393343
- Bmp7 (bone morphogenetic protein 7): (TS14, RNA in situ) PMID:19393343
- Gata3 (GATA binding protein 3): (TS14, RNA in situ) PMID:10631184
- Pax2 (paired box 2): (TS14, immunohistochemistry) PMID:1457381
- Prickle1 (prickle planar cell polarity protein 1): (TS14, RNA in situ) PMID:14516664
- Zbtb16 (zinc finger and BTB domain containing 16): (TS14, RNA in situ) PMID:7892256

Further genes annotated to more specific terms (2):
- Emx2 (empty spiracles homeobox 2)
- Lhx1 (LIM homeobox protein 1)
